ZNF273 (zinc finger protein 273)
Homo sapiens, ChEA3 tissue library, all tissues

Content: genes co-expressed with the factor in samples of this tissue

Co-expressed genes (300):
FAM221A, MCF2L2, ZNF556, TOGARAM2, ZBTB25, ZBTB8B, CA5A, C2orf81, TSLIG3C, ZNF793, TCF23, SLC35E3, RP11-286N22.8, ZNF665, CDHR4, RPS6KA5, GEMIN6, NPFFR1, ZNF713, MORN3, AP4S1, USHBP1, C5AR2, CHST6, RP11-307A17.2,
OLA1P2, ZBTB8A, TRIM73, C2orf92, LRRC57, ZNF8, ORC4, KCNG4, ZNF431, MPV17L, ACBD7, SLC9A4, CCNB3P1, ZNF527, CCDC150, IZUMO2, CMB9-22P13.1, RP5-1000K24.2, ZNF850, XPNPEP3, BCAS4, GABPB2, ODF2L, KIR3DX1, EFCAB12,
LRTOMT, SLC25A16, AC156455.2, AL354828.2, HINFP, HERC2P5, CYP3A43, METTL2B, ZNF383, HCAR1, DNAAF1, ZNF726, HERC2P8, AC012454.4, GLB1L3, RP11-2I17.1, ZNF347, C4orf36, TMEM213, ZNF70, OPRD1, LYPD5, SAG, RP11-566K19.12, METTL21A,
ZNF788P, FAM110D, ZNF26, CFAP221, NMNAT1, CRPPA, CATSPERG, IFT22, GTF2IRD2, MPLKIP, PACRGL, OPHN1, OLA1P3, AP006285.1, AP006285.2, RP11-111M22.2, TTLL9, MTFMT, ZKSCAN3, LRRC74B, ZNF506, TMEM212, PCDHA4, PDE6A, SH2D3A,
TMEM192, ZNF843, ZNF99, GATD1, ZNF283, SLC51A, FOXL2NB, TCTN2, AGO3, KLHL33, TSPAN19, TMEM68, TMEM45A, RP11-648O15.1, GPALPP1, STPG1, NUGGC, OR7E94P, CHST12, ZNF785, FAM227A, TAF8, ZNF791, CFAP97D1, ZNF554,
CFAP74, SCAI, RP11-229P13.2, ZNF891, DZANK1, MANSC1, KIF6, CRX, MTND4P30, RP11-586D19.1, LRRC36, L2HGDH, RP11-15G8.1, PCDHA9, DRC8, KCNE4, NCMAP, YWHAQP5, CTD-2521M24.4, SPIRE2, ZNF774, DISP2, BTBD7P1, ZNF445, RPLP0P2,
TMEM266, RP11-331G2.6, KCTD19, RP11-169L17.3, OR7D2, KIAA2012, CEACAM22P, ZNF674, RPAIN, SPACA6, ADGRD2, ASB3, CCDC30, AC073065.3, PEX26, TCTN1, ADAMTSL3, RPP14, CTC-281F24.3, DNAH7, C1orf167, CNR2, CABP4, ZFP14, SPRYD4,
WTIP, PCDHB1, CMC2, TRIM72, RP11-153M7.3, SPC25, DNAJC5B, ZNF382, HAP1, ABHD1, GAN, SEC14L6, EFCAB11, TCEANC2, AC016712.1, STRC, MGAT4C, PPP5D1P, RNFT2, AC074019.2, POLN, C17orf75, RSPH3, DAND5, C15orf40,
EFHC1, BNIP3P28, DNAH2, USP8, PAAF1, IFT38, CCDC122, PTGES3L, SPACA9, RP11-153I24.5, RP11-583F2.1, GNRHR2, PKD1L2, XKR9, GRAMD4P3, DCDC1, DNAL1, RP11-551L14.4, ZNF626, CFAP92, TSPAN10, STMND1, CRYBB2P1, CYP27C1, HELB,
SLC26A8, SLC27A5, CFAP69, CATIP, ZNF716, CFAP70, ZNF675, FTO, UBXN2A, ZYG11A, ZNF397, SLC25A45, AC110926.4, AGBL2, ZDHHC24, RSPH10B, LINC02210, INTU, CDKL5, KB-1980E6.2, LRCH3, SLC60A2, RAD51D, ZNF969P, PPIL6,
CSPG4P12, LHFPL5, P2RX5-TAX1BP3, CEP41, INMT, SLC36A2, RP11-570L14.1, HDIP1, CYSLTR1, RP11-1348G14.1, TMEM105, C12orf43, SANBR, SLC19A4P, RAET1E, TTC16, C9orf85, RP11-339B9.1, INO80C, PSPN, CENPK, PRR19, PDE4C, SHISA9, BNIP3P37,
RP11-820K3.3, SLC35A3, RHBG, RP11-44D5.1, FZD3, RILPL1, ZBBX, ACOT11, NANOG, DMAC2L, SPATA17, ZNF100, GOSR1, DLEU1, TMEM231, RP11-1016B18.1, BCL2L15, ZNF483, TIPE1, TERB1, RSPH10B2, CCDC38, ZNF714, CHRNB4, ASPA
